Organism: Homo sapiens
Source: Harmonizome dataset NURSA Protein-Protein Interactions
Set type: interacting protein
Association: protein-protein associations by co-occurrence of proteins in complexes recovered using IP-MS
Measurement: protein complex by immuno-precipitation followed by mass spectrometry

Genes (2):
KANK2 PPFIBP1

Gene list: INPPL1
inositol polyphosphate phosphatase-like 1. The protein encoded by this gene is an SH2-containing 5'-inositol phosphatase that is involved in the regulation of insulin function. The encoded protein also plays a role in the regulation of epidermal growth factor receptor turnover and actin remodelling. Additionally, this gene supports metastatic growth in breast cancer and is a valuable biomarker for breast cancer. [provided by RefSeq, Jan 2009] (NCBI Entrez Gene Database, 3636)
Link: http://www.ncbi.nlm.nih.gov/gene/3636
